Organism: Canis lupus familiaris
Source: Gene Ontology annotations
Aspect: biological process
Evidence codes: IEA electronic annotation

Genes annotated directly (1):
- NQO1 (NAD(P)H quinone dehydrogenase 1): involved in, IEA

Further genes annotated to more specific terms (12):
- COQ2 (coenzyme Q2, polyprenyltransferase)
- COQ3 (coenzyme Q3, methyltransferase)
- COQ4 (coenzyme Q4)
- COQ5 (coenzyme Q5, methyltransferase)
- COQ6 (coenzyme Q6, monooxygenase)
- COQ7 (coenzyme Q7, hydroxylase)
- COQ8A (coenzyme Q8A)
- COQ9 (coenzyme Q9)
- NDUFA9
- PDSS1 (decaprenyl diphosphate synthase subunit 1)
- PDSS2 (decaprenyl diphosphate synthase subunit 2)
- UBIAD1 (UbiA prenyltransferase domain containing 1)

GO term: ubiquinone metabolic process
The chemical reactions and pathways involving ubiquinone, a lipid-soluble electron-transporting coenzyme.
Identifier: GO:0006743
Synonyms: coenzyme Q metabolic process; coenzyme Q metabolism; ubiquinone metabolism
Parent terms: is a quinone metabolic process
Child terms with annotated genes: ubiquinone biosynthetic process (12)
